ldlc
Homo sapiens, Harmonizome dataset GeneRIF Biological Term Annotations

Set type: biological term
Association: gene-biological term associations from literature-supported statements describing functions of genes
Measurement: association by literature curation

Genes (49):
ABCA1 ABCB1 ABCG8 ACAT1 ADIPOQ ADRB2 ADRB3 ANGPTL3 APOA1 APOA5 APOB APOE CD163 CETP CRABP2 CRP CYP7A1 ESR2 HMGCR IFNL3 INS LDLR LIPC LIPE LPA
LPL LRP2 LRP6 MFGE8 MIR33B MMP9 MPO MTHFR MTNR1B MYLIP NPC1L1 NPY PCSK9 PLA2G7 PON1 PPARA PRKCH SIRT1 SLCO1B1 SOAT1 SORT1 SREBF1 SREBF2 TNF
